negative regulation of monocyte differentiation
Macaca mulatta, Gene Ontology annotations

Any process that stops, prevents, or reduces the frequency, rate or extent of monocyte differentiation.

Identifier: GO:0045656
Synonyms: down regulation of monocyte differentiation; down-regulation of monocyte differentiation; downregulation of monocyte differentiation
Parent terms: is a negative regulation of myeloid leukocyte differentiation; is a regulation of monocyte differentiation
Regulates: negatively regulates monocyte differentiation
Aspect: biological process
Evidence codes: IEA electronic annotation; ISS sequence or structural similarity

Genes annotated directly (4):
- MYC (MYC proto-oncogene, bHLH transcription factor): involved in, IEA; ISS
- HOXA7 (homeobox A7): involved in, IEA
- CDK6 (cyclin dependent kinase 6): involved in, IEA
- APCS (amyloid P component, serum): involved in, IEA
